FOXA3 (forkhead box A3)
Homo sapiens, ChEA3 tissue library, endocrine glands

Content: genes co-expressed with the factor in samples of this tissue

Co-expressed genes (300):
CXXC1P1, PRTN3, TRH, CCDC73, RP11-296O14.1, EMBP1, TMEM240, RP11-768G7.1, AC005682.6, RP11-283C24.2, MRPL32, ACRV1, BRPF1, GAGE12J, FAM220CP, FLVCR1, NKX1-2, GOLGA6L11P, RP11-23F23.3, LHX5, MAP6D1, GAGE12F, GAGE12G, MT1B, PPP1R14BP3,
KCNE5, GAGE2A, CTA-253N17.1, RP11-618N24.1, RAET1K, RP11-157L10.1, EIF3KP1, KRTAP3-1, CCDC97, TRAF6P1, RP11-244N20.7, GAGE13, GAGE2E, AC254788.1, RPL11P5, RP11-269C4.1, SINHCAFP2, RP11-507K13.6, RP3-509I19.1, HMGB1P44, RP11-259P6.3, RPL23AP6, RP11-107C16.2, EDDM3B, OR5AK1P,
RP11-534L6.3, RPL38P4, DYNLL1P6, RP11-53I6.1, RP11-126O22.10, AC105399.2, PCMTD1P1, NDUFB9P2, RP11-61G24.1, ATP5MGP5, HSPE1P1, PGBD4P8, PTP4A1P4, CPA2, CTD-2347I17.1, HIGD1C, MT2P1, BARHL1, RPF2P1, RAC1P3, RPL17P1, OR13G1, RPL31P63, RP11-256G5.1, SUB1P3,
RPL23AP8, AC092642.1, RP11-216N21.2, FBXO17, RP11-278C7.1, CTC-260E6.9, KB-1562D12.3, RP11-241F15.7, MT1HL1, RP11-819M15.2, CTD-2014N11.1, LGALS7, RP11-323I15.3, CTD-2265D6.2, KCTD9P1, AC009517.2, SOAT2, PGAM3P, GPN3, CHRFAM7A, ARPC3P2, SPRR2A, NDUFAF4P3, RP11-163G10.2, MARCHF11,
PPIAP3, TTC27, RP11-143H17.1, NXPE1, RP11-101E5.7, RP11-446E9.1, AC072061.2, DPPA5, ERAS, ZBTB8OSP2, FAM220BP, LRRC55, CT45A11P, SPRR2D, RPL23AP80, RP11-476M19.1, CTD-3162L10.5, TRIAP1, CASP7, MTCO1P55, ECT2L, RP11-671E7.1, TOMM34, PNLIPRP2, GSTA8P,
SLC39A5, RPS15AP38, SEC63P1, ISOC1, RPL31P33, RP3-415N12.1, RP11-536P16.2, MTND5P16, SAMD7, NAT2, RBMS1P1, HMGB1P19, ORMDL2, RP11-676B18.2, SPINK8, MT1H, GPR50, CTD-2218K11.3, RP6-149D17.1, ACKR4, DHX9P1, DUXAP3, RP11-310H4.6, RP11-345J4.1, CTD-2022H16.3,
RP11-281P11.1, ELOBP4, FAM86C2P, SNRPCP20, RP11-448G4.2, RP11-8L18.2, PCMTD1P3, SLC35G5, RP11-631M6.2, POLR2F, SLC25A3P1, TSSK1A, NTS, MTCYBP19, RP11-241F15.1, RPS26P54, CRHR1, FAHD2CP, RP11-569D9.5, MEIOC, RPS6P22, PPIAP32, DFFBP1, RANP5, MDGA2,
GAGE1, PHACTR2P1, RMND1, DBIL5P2, RPL18AP8, CH17-13I23.3, RP11-297B17.2, NBPF2P, UBA52P5, NAP1L4P3, RP11-269G24.8, ALDOAP1, HGFAC, CTC-359D24.3, RP11-299L17.1, RPL7P39, RPL17P43, OR2J3, VILL, CELA3B, RP4-592A1.2, RP3-467N11.2, RAC1P5, EFHB, TRIM55,
RP11-764I5.1, ABBA01000934.1, CDK7P1, MADD, AP000797.2, YWHAEP7, MTND6P18, RPS15AP16, RP11-14C10.2, HSPE1P18, RP11-260N14.1, DNAAF8, RP11-152F13.13, CH17-184J24.1, RP11-460G11.2, RP11-259F16.3, CST2, AC007237.2, AC104978.1, ALDOC, UQCRBP1, WBP4, SPDYE10, GGTA2P, RP11-201K10.3,
AP000361.2, RPS20P33, PRRT1, DDB2, GOLM2P1, GDF5, KLRC1, SUPT4H1, TBPL1, B3GNTL1P1, NACA2, MTND3P16, SCGB2A1, CCDC126, RP3-401D24.1, MTCO3P16, CTB-1048E9.7, COX7A2P2, RASL11A, RFC4, TBL2, MAD2L1BP, ATP5MGP2, CUZD1, CCDC28A,
SDAD1P1, RP11-2J18.1, C1QTNF12, RP11-745O10.4, ABCG5, RP11-337A23.5, FMO4, RPS15AP10, TAF11, CTNNA3, RP11-259P15.3, CTB-23I7.3, CSTF2, GKAP1, RPS27L, RPL32P28, RP5-1120P11.4, ATP5MC1P7, RP11-177A2.5, SLC71A1, PSMC1P9, RP11-445N18.3, COX6A1, RPS27P27, RP11-520P18.1,
BRMS1L, RPL23AP17, RP1-34B20.4, MED16, RBMS1, CTC-278L1.1, RP11-218C23.1, CSNK1A1P1, LDHAL6CP, AOX2P, VN1R108P, RPL23AP91, BDKRB1, MRPL18, RP11-574F21.3, CALM2P3, HSPA8P16, EIF1P3, CCNE2, MRPL27, COX4I1P1, RP11-73B8.2, ARHGAP42, POU5F1B, RPS2P48
